GO term: regulation of embryonic development
Species: Mus musculus
Database: Gene Ontology annotations
Description: Any process that modulates the frequency, rate or extent of embryonic development.
Identifier: GO:0045995
Parent terms: is a regulation of multicellular organismal development
Regulates: regulates embryo development
Child terms with annotated genes: inhibition of neuroepithelial cell differentiation (3); regulation of gastrulation (14); regulation of embryonic cell shape (2); positive regulation of embryonic development (25); negative regulation of embryonic development (2); lung induction (3)
Aspect: biological process
Evidence codes: IDA direct assay; IEA electronic annotation; IGI genetic interaction; IMP mutant phenotype; ISO sequence orthology; ISS sequence or structural similarity

Genes annotated directly (39):
- Tada2a (transcriptional adaptor 2A): involved in, IDA PMID:19103755
- Mbip (MAP3K12 binding inhibitory protein 1): involved in, IDA PMID:19103755
- Insr (insulin receptor): involved in, IEA; ISO
- Ccsap (centriole, cilia and spindle associated protein): involved in, ISS
- Hesx1 (homeobox gene expressed in ES cells): acts upstream of or within, IMP PMID:31761678
- Ehmt1 (euchromatic histone methyltransferase 1): involved in, IMP PMID:15774718
- Yy1 (YY1 transcription factor): involved in, IMP PMID:23979016
- Ino80d (INO80 complex subunit D): involved in, IMP PMID:23979016
- Noct (nocturnin): involved in, IMP PMID:23449310
- Ino80 (INO80 complex subunit): involved in, IMP PMID:23979016
- Uchl5 (ubiquitin carboxyl-terminal esterase L5): involved in, IMP PMID:23979016
- Phlda2 (pleckstrin homology like domain, family A, member 2): acts upstream of or within, IDA (regulates embryo development) PMID:19884348
- Ino80b (INO80 complex subunit B): involved in, IMP PMID:23979016
- Tdg (thymine DNA glycosylase): involved in, IMP PMID:21278727; IMP PMID:21722948
- Nipbl (NIPBL cohesin loading factor): involved in, IEA; ISO
- Tada3 (transcriptional adaptor 3): involved in, IDA PMID:19103755
- Tfpt (TCF3 (E2A) fusion partner): involved in, IMP PMID:23979016
- Trip12 (thyroid hormone receptor interactor 12): involved in, IMP PMID:22028794
- Sgf29 (SAGA complex associated factor 29): involved in, IDA PMID:19103755
- Kat2a (K(lysine) acetyltransferase 2A): involved in, IDA PMID:19103755
- Racgap1 (Rac GTPase-activating protein 1): involved in, IMP PMID:11287179
- Zzz3 (zinc finger, ZZ domain containing 3): involved in, IDA PMID:19103755
- Kat14 (lysine acetyltransferase 14): involved in, IDA PMID:19103755
- Actr8 (ARP8 actin-related protein 8): involved in, IMP PMID:23979016
- Sox17 (SRY (sex determining region Y)-box 17): involved in, IMP PMID:11973269
- Yeats2 (YEATS domain containing 2): involved in, IDA PMID:19103755
- Ruvbl1 (RuvB-like AAA ATPase 1): involved in, IMP PMID:23979016; IEA
- Actr5 (ARP5 actin-related protein 5): involved in, IMP PMID:23979016
- Nfrkb (nuclear factor related to kappa B binding protein): involved in, IMP PMID:23979016
- Nfe2l2 (nuclear factor, erythroid derived 2, like 2): acts upstream of or within, IGI with Keap1 PMID:15087497
- Dhx36 (DEAH-box helicase 36): involved in, IMP PMID:22422825
- Bag6 (BCL2-associated athanogene 6): involved in, IMP PMID:16287848
- Ino80c (INO80 complex subunit C): involved in, IMP PMID:23979016
- Actl6a (actin-like 6A): involved in, IMP PMID:23979016
- Ruvbl2 (RuvB-like AAA ATPase 2): involved in, IMP PMID:23979016; IEA
- Mcrs1 (microspherule protein 1): involved in, IMP PMID:23979016
- Wdr5 (WD repeat domain 5): involved in, IDA PMID:19103755
- Dr1 (down-regulator of transcription 1): involved in, IDA PMID:19103755
- Rab14 (RAB14, member RAS oncogene family): involved in, IMP PMID:21238925

Genes annotated directly: involved in, IEA (5):
Lama1, Lama4, Lama3, Lama2, Lama5

Complexes and other annotated entities (2):
- GCN5-containing ATAC complex: involved in, IDA PMID:19103755
- INO80 chromatin remodeling complex: involved in, IMP PMID:23979016

Further genes annotated to more specific terms (40):
Foxa2, Tle6, Osr2, Crb2, Hes1, Nlrp4f, Wnt1, Poglut1, Sfrp2, Rbm19, Hspa5, Septin7, Lhx1, Ctnnb1, Zbed3, Nr2c2, Nlrp5, Scx, Tenm4, Utp25, Cfl1, Rack1, Rps6ka6, Wdpcp, Msx1,
Wnt2b, B4galt5, Wnt4, Tgif2, Wnt2, Pafah1b1, Otx2, Amot, Tgif1, Khdc3, Nodal, Hnf4a, Plcb1, Osr1, Wnt3a
